chondroitin sulfotransferase activity
Homo sapiens, Harmonizome dataset GO Molecular Function Annotations 2025

Catalysis of the reaction: 3'-phosphoadenosine 5'-phosphosulfate + chondroitin = adenosine 3',5'-bisphosphate + chondroitin sulfate. (Gene Ontology, GO_0034481)

Link: http://amigo.geneontology.org/amigo/term/GO:0034481
Set type: molecular function
Association: gene-molecular function associations from curated gene annotations
Measurement: association by literature curation

Genes (7):
CHST9, CHST3, CHST7, CHST11, UST, CHST13, CHST12
